Gene set: LINC01150
Species: Homo sapiens
Database: Enrichr library lncHUB lncRNA Co-Expression
Set type: genes whose expression correlates most with the named gene across public RNA-seq samples
Resource: https://amp.pharm.mssm.edu/lnchub/

Genes (100):
INPP5D, IRAK3, MACROH2A1, LAT2, EBLN2, TMEM106A, FAM78A, SPDYE8, TEC, PIK3R6, CNTRL, GOLGA8Q, GOLGA8H, RAB37, BTBD18, FAM186B, ADGRE2, PARVG, WDFY2, GOLGA8N, SPDYE21, NPIPB8, TSSK4, CCDC200, S100Z,
PIK3CG, TEX52, FAM117A, SPN, NCF4, SPDYE9, SLC22A16, DPEP2, BAHCC1, NRROS, RNF24, SRGN, GFI1, ITGA4, MYO1F, FLT3, NPIPB9, CLEC12A, GPR174, P2RY8, GOLGA8J, ARHGAP9, PRAM1, IKZF1, PRSS57,
NUTM2G, CD244, DOCK2, P2RX1, GAB3, LYL1, ZNF70, CLEC12B, MPHOSPH9, GOLGA8T, GOLGA8R, BIN2, CD84, FLI1, CCDC62, TSPAN32, BTK, C11orf21, RASGRP4, AGO4, NFE2, PLEK, TMEM71, DOK3, SIRPB2,
HACD4, NCKAP1L, FES, LAIR1, RASGRP2, CSF3R, CD33, RGS18, CD96, SPNS3, ARRDC5, SEC31B, GOLGA8O, ATP8B4, GOLGA8K, CARD8, DOCK8, GAPT, PLCB2, LINGO3, C16orf54, HSH2D, PTPN7, GOLGA8M, ATG16L2
